Gene set: Abnormalities, Drug-Induced (part 1 of 3)
Species: Homo sapiens
Database: Harmonizome dataset CTD Gene-Disease Associations
Link: http://ctdbase.org/detail.go?type=disease&acc=MESH:D000014
Set type: disease
Association: gene-disease associations by manual literature curation
Measurement: association by literature curation

Genes (7930):
CAT, EPHX1, CASP3, TNF, CYP1A1, BAX, IL6, CYP1A2, ABCB1, MAPK1, IL4, SOD2, IFNG, FOS, VEGFA, BCL2, GSTP1, CDKN1A, HMOX1, NQO1, GSR, CYP3A4, IL1B, CCL2, CCND1,
TP53, MYC, EGFR, TGFB1, CYP1B1, CASP8, MAPK3, NR3C1, JUN, SOD1, CASP9, CYP2E1, BDNF, CXCL8, AR, RELA, PTGS2, ALB, PARP1, CLU, VIM, IL2, GSTM1, PPARG, NFKBIA,
MMP9, CTNNB1, IGF1, HSPA8, ALDH1A1, NFKB1, EGR1, DDIT3, STAT3, BCL2L1, CYCS, NOS2, CCNB1, ODC1, IGFBP3, ABCC3, IL10, GSK3B, SPP1, CCNA2, FAS, KRT8, GAPDH, H2AX, HSPB1,
AKT1, PCNA, GCLC, TIMP1, GFAP, MAPK8, CREB1, NFE2L2, AHR, GADD45A, GPX3, ATF3, ACHE, IL1A, GPX1, DUSP1, MMP2, MSMO1, ESR1, HSPA1A, HSPD1, MAPK14, ICAM1, SERPINE1, LEP,
TGFB2, S100A8, PRKCA, HSP90AA1, CYP2C9, ACAA2, CASP7, ALDOA, NR4A1, UGT1A1, COL1A1, GLUL, MAOA, HSP90B1, PKM, COL1A2, NUPR1, BMP4, MDM2, TXNRD1, CKB, LCN2, EZR, GDF15, CDH1,
FN1, ACTB, ID2, DNMT1, POR, CCND3, HSPA5, BID, TKT, RB1, BAK1, BIRC5, KRT19, MBP, CDK1, MKI67, CYP26A1, STAR, MMP13, CDKN1B, CCN2, CDK2, FADS2, TH, FASN,
EGR3, TOP2A, BAD, CXCL1, ASNS, ATF4, POU5F1, LHB, GJA1, KDR, VCAM1, LGALS1, TIMP2, UGT2B17, CALR, EGF, GSTT1, PLA2G4A, LDHA, PRL, MCM5, NEDD9, STMN1, NR1I3, TPI1,
SGK1, SNCA, THBS1, ABCG2, ID3, ARHGDIA, ASS1, CTSL, CDK4, AGT, TNFSF10, PLAT, HGF, BIN1, APOE, EGR2, CXCL10, TSHB, IER3, NOS3, CD44, EDN1, DDIT4, IGF1R, MGST1,
MPO, NRP1, EDNRB, SQSTM1, HSPA1B, BNIP3, APP, MAP2K1, TIMP3, RAD51, PPARA, HSD11B2, ACO2, EPHX2, CSF2, F3, TAC1, CCND2, TYMS, ANXA3, ABCC2, MT1A, BTG2, GADD45B, SLC7A11,
MT2A, CCNE1, CYP17A1, GADD45G, TUBA1A, FASLG, IRS1, PDGFA, PTGS1, KLF4, HMGB2, GAD1, IGF2, LDLR, MCL1, CEBPB, CES2, TNFRSF1A, DKK1, SRC, GATA3, HSPA9, GCLM, SHH, ME1,
TNFRSF10B, RPSA, GSTO1, EIF4EBP1, ALDH2, PRKCD, GPX4, IL12B, CDKN1C, JUNB, SLC7A5, NR1I2, COL18A1, CYB5A, ABCC4, ENO2, FABP3, SULT1A1, PON1, PTEN, RGS4, XBP1, PIM1, KRT18, CYBB,
MFGE8, CTSB, SCD, APOB, MAPT, SP1, CCNG1, XDH, BCL2L11, GHR, S100A10, THRB, PRDX2, SLC3A2, RRM2, LOX, HK2, SRXN1, HDAC1, SPARC, S100A9, AKT2, CREM, GSN, HIF1A,
SLC22A7, APOA4, CTSD, COL3A1, INSIG1, PDGFRA, ALCAM, NGF, CYP19A1, CXCL12, ARG2, DNAJB9, DRD1, RBBP4, DHCR7, CDKN2A, CALM1, GRIN1, CNR1, PRKCB, HSPE1, CYP11A1, ITGB1, IKBKB, UCHL1,
PSAT1, CXCR4, INHBA, PRLR, SLC2A3, FST, FKBP4, TAGLN, SLC16A1, FABP5, GNAS, MGMT, FGF2, DUSP6, ACTG1, MAPK9, PGR, GLDC, ABCA1, UGT1A6, NFAT5, SCARB1, HSF1, CDC25B, TGFB3,
GSTA2, NR2F2, IGFBP5, GSTA3, STC2, AKR7A3, SLC1A2, JUND, PKP2, CD9, PIK3R1, LGALS3, CYP2B6, ECI1, CITED2, PTK2B, H1-0, TUBA4A, SOCS3, ATP2A2, CD36, NAMPT, CIRBP, RGS2, PRKCE,
SAT1, VCL, SLC40A1, RORA, TNFRSF11B, APAF1, CDC20, CAMK2A, ECH1, CDC42, ENO1, PPP3CA, SLC16A3, ACTA2, ANXA2, E2F1, PTP4A1, IDI1, DNAJB1, TSC22D1, APEX1, ADM, ABCC1, NREP, CALB1,
FGFR1, IGFBP1, HMGCS1, ALAS1, POMC, TGFA, TFRC, MTOR, CFD, DNAJA1, GPT, GLRX, MSH6, CAV1, C3, TPM1, ACSL1, XIAP, FDFT1, ACADVL, CFLAR, CALCA, CDKN3, SLIT2, SERPINA1,
IL1R1, DHFR, SLC2A2, CYP2D6, TUBB, GRB14, RBPMS, ANXA1, IGFBP2, NEFL, ENC1, ACOX1, PRNP, G6PC1, FSHB, RPS6KB1, LMNB1, PRKCZ, COX6A1, CXCL2, NCAM1, TNNI3, RUNX1, SLC2A1, AIFM1,
PPARD, IL1RN, BTG1, LPL, G0S2, CP, LYN, EIF4E, ATF2, PLA2G12A, TMPO, DNMT3B, PHLDA3, HSD11B1, TGFBR2, OCLN, MAFF, LSS, RUNX2, LTBR, CYP2C19, IL33R, PRDX6, UBE2C, GSTA4,
THRA, EIF2AK3, MET, GPX2, EEF2, ESR2, PLAUR, DUSP4, EEF1A1, PHGDH, RBP1, PER2, SLC30A1, RARA, MAP1B, ADCY7, PGK1, RXRA, HRAS, TNFRSF12A, RHOB, SCNN1A, CX3CL1, CTTN, MTHFD2,
CAPN1, SLC5A5, FAT1, FBLN1, SRM, ATP5F1A, PER1, ATM, HMGCR, CASP12, PDIA3, ST13, DRD2, FILIP1L, PRDX1, RBP4, MAP2K2, OAT, WARS1, PGF, CD14, DSC2, PAM, FABP4, UCP2,
ANGPTL4, SERPINB2, VLDLR, DHCR24, MMP3, CPE, HMGA2, GNAI2, TNC, FOSL1, KLF9, GEM, TMEM69, GM2A, SDC4, MIF, PPP1R15A, NFIA, STIP1, DES, MMP1, S100A6, ETV5, CNPY2, NHERF1,
HES1, ADORA2A, COL2A1, RFC3, TFPI, PLAU, ORM1, G6PD, SPHK1, FYN, BOK, DPYSL2, TLR4, CAPN2, PAK2, HSPH1, QARS, MGP, MYL6, RERG, S100A11, STAT1, DCXR, PXN, NOX4,
B2M, CCL5, PF4, GPNMB, ATF5, TUBB6, FOSL2, NFIB, EPOR, CCL3, HPGD, MCM6, IL12A, TPD52L1, IHH, EPO, CKS2, CD151, CDH2, HSP90AB1, TGFBR1, CLDN1, GSTM3, CALD1, PHLDA1,
CBR1, MYH6, VCAN, DNMT3A, PA2G4, MDK, MARCKS, GUSB, VDAC1, F2R, NRG1, PNPLA3, CNN2, PDK1, MAP2K6, AKAP12, CDKN2C, MT-CO1, GSTM2, FLT1, TGM2, BTG3, FOSB, DCN, JAK1,
GAP43, ITGA5, RND3, ZWINT, ACTA1, ARRB2, PLD1, RASA3, CCN1, AHCY, CDC34, NAT2, HSD17B11, HDAC3, MAPK11, TXNIP, FADD, CDKN2B, AVP, CCNB2, TRIM28, GRIA2, ADA, ACTG2, TNFRSF19,
CYP7B1, PHB1, SLC11A2, SERPINA6, TFAP2A, AK3, EIF3A, GDF10, SH3GL3, CD74, UNG, TSPO, TJP1, MCAM, CRABP2, PSMA2, CYP3A5, ATP1A1, PELO, EFEMP2, NFKB2, UBC, TCF4, NPY, ANGPT1,
CREBBP, CASP1, BRCA1, CPT2, EFNA1, CH25H, GPER1, CTSC, KIF2C, PDIA4, PDGFRB, CASP2, HSD17B7, PAPSS2, F2, MAP2, BHLHE40, ELOVL6, CEBPD, COLEC12, NCALD, KLF13, EFNB3, RAN, PDGFB,
AREG, MAP3K1, TRPA1, RND1, DBH, INHA, FBN2, ARG1, CEBPA, SELENBP1, RXRG, PCK1, RELN, HOMER1, SLC1A4, TNFAIP3, ENDOD1, STXBP1, BMI1, FAM107A, TTR, TAT, PCDH7, RAF1, MAP3K6,
AKR1B1, HSD17B8, ITPR1, NR5A2, AK4, CELSR1, HNRNPA2B1, GSTK1, ABCC5, ERBB3, SREBF1, MCM2, SLC10A1, BSG, ILK, TRIB3, SIRT1, HK1, CEBPG, EIF5A, ATXN1, PLPP3, DUSP5, COMT, KCNH2,
ABAT, SPTAN1, BHMT, AURKA, ACADM, RHOA, GDNF, PPP1R1B, BBC3, GSS, SLCO2A1, LAMC1, COCH, PFN1, FGF8, IL1R2, BIK, RAC1, HOXA1, PDLIM7, GFRA1, PIGA, INSR, CPT1A, ANXA5,
ATP2B1, CABLES1, PMAIP1, GCH1, NPPB, S100B, CCNE2, BIRC2, UBE2D2, ANXA7, NRTN, IFITM1, ANGPT2, ZBTB16, MAFB, SLC1A5, BAG3, ID1, MT3, HMGCS2, PATJ, RGS16, TGIF1, IGFBP7, ANKRD1,
SLC25A37, RRAS, ELOVL3, ALAD, MGST3, NES, FOXO3, RAB2A, MAP4, DAPK3, NOG, SULF1, PDCD5, DDX5, IL10RB, ATP2A1, UGP2, PTPRO, RCAN2, EFNB1, GATA6, SRD5A1, IL13RA1, PSMA1, TOB1,
AFP, ITGA6, PIR, ATRX, PRC1, MAF, KIF20A, KLF6, HCK, RECK, ATP5PD, CAPZB, SET, EIF4B, TMEM97, CHEK2, RXRB, GATA4, EDNRA, PBK, ERRFI1, ITGB5, COL5A2, EMP2, DDR1,
MBD2, SEPHS1, VDR, NEFM, LITAF, CHAC1, CFL1, IFIT1, CST3, UBE2I, HNF1A, ALPL, NDRG1, CYP24A1, RHOU, CRK, SOAT1, PSEN1, TUBB3, NOS1, NEFH, SERTAD4, PSMB4, CYP26B1, NCF1,
TMED9, HAO1, GAL, CRYAB, ITGA3, DSP, DDIT4L, ITPR3, SLC22A2, PSAP, TMSB10, LCK, TNFSF9, SERPINF1, POSTN, SLC39A8, TUBB2A, CFB, ADRB2, USP15, OGG1, MKNK2, ACAA1, EIF3B, SLC25A4,
HTRA1, NGFR, BNIP3L, RAD50, ARC, CDC42EP5, AIF1L, ERBB2, KLF5, UCP1, HIPK2, BASP1, NAB2, APLP2, IFRD1, RPS24, DDX6, CD81, LPP, PPARGC1A, KRAS, UGDH, CHEK1, CXCL14, STOM,
NRP2, CCT3, BCAR3, PGLS, AK5, HAL, CBS, ALDOC, FDPS, F2RL1, ERP29, PAX6, SLPI, ADAM19, LIMCH1, ARHGEF2, SLIT3, CYBA, CDC25A, GAS6, EIF2S1, GGT1, NT5DC2, ARL6IP5, PEPD,
TAGLN2, XRCC5, CDCA8, BCAT1, JAK2, LYSMD2, LYZ, PRICKLE1, RAD51C, PSMA5, GPAT3, GSTT2, EIF4G1, IRS2, TERT, PDLIM1, LDHB, KIT, SOCS2, SC5D, KCNMA1, MCM10, FMO1, FABP1, UCK1,
GSTA1, FABP7, VASP, ISYNA1, SIRPA, PPP1R10, FOXQ1, SORL1, GNB2, CD3D, PLP1, IL6ST, SERPINH1, HADH, GH1, CASP4, EPHA7, FHL2, FHL1, LEF1, TTK, DECR1, BUB1, NCF2, HDAC2,
LOXL2, NOCT, ATP6V1A, GAS1, C9, SORBS2, CSTF3, MYL1, TAF1D, VAMP8, ATP6V1B2, HSPA4L, WNT5A, CTH, PDYN, MSH2, TXNL1, SLC27A1, ZFP36L2, OXTR, WNT4, RASSF1, NDRG2, HSPA4, GABRP,
TRIM25, ACIN1, RALGPS2, ZIC1, CYP2C8, ITGA1, KCTD12, IL18, FZD5, ATP5F1B, ATP1B1, PPIF, DYNLL1, CDH11, OLFML3, AK1, PAFAH1B1, RYR2, TNFAIP8, PSMC2, PRMT1, GINS2, SYP, CANX, PTX3,
HELLS, TBX3, PDK4, ADORA1, MCM7, ACSL3, ILF3, RASL11B, PLSCR1, TFDP2, SPTLC2, GALE, CRYL1, SON, RPS19, TNKS2, PLLP, CMTM6, MFAP2, DVL1, IL13, MGLL, DHPS, RAB25, PROS1,
CSTB, FOLR1, CSNK1A1, ELF3, LSR, GNG11, SMO, FGL1, SMARCA2, DTYMK, PPM1B, PPM1A, TYMP, KPNA2, DHRS3, SFPQ, SLC22A5, CCNG2, FOXP1, MT1G, NR2F1, ACP5, GBP2, CDH17, EFHD1,
CYC1, DIABLO, PLK2, MANSC1, SIN3A, SERPINA3, GUCY1B1, HBEGF, IGSF1, SMARCA5, GIPC1, S100A4, NBL1, PLOD3, USP14, CREG1, NME4, IMPDH2, HDC, LTBP1, VAT1, MYB, SFRP2, PAWR, XPC,
TCP1, WIPI1, SMAD2, ENPP2, NTRK2, HNF4A, PDE4B, HSPB8, PTGDS, DGAT2, EIF2A, CCR5, SMPD3, DFFA, NRAS, HHEX, TRAF4, CACYBP, FBLN2, MFAP4, CD24, RGS17, AP1S2, SEMA6A, DNAJC9,
COX7A2, TNFSF11, GABRA1, PDCD6, REEP1, RBM47, TEX261, RAB38, CYP4F3, UGCG, ERCC1, SELENOP, FOXO1, CHRNA4, CDC25C, LPAR1, PSMB9, PLTP, SMOX, SMAD7, DIO1, PENK, CA12, TGFBR3, RUNX3,
GNA14, NEK4, PAFAH1B3, SCG2, BAZ1B, CKS1B, EBP, MAPKAPK2, CSNK2A1, SFTPB, PSMC5, INSIG2, ADD3, EMP1, CD83, PLCB1, FTL, TNFRSF25, CLIC6, MRM3, SLC7A7, MPG, LRG1, ATPAF1, RAB14,
ARPC1B, E2F3, CLDN7, HSPB6, PSMC3IP, PTH1R, PLA2G2A, NTF3, ADH1A, TFPI2, LHX2, PLD3, MYBBP1A, NPTX2, FOXJ1, TENT5C, RBM12, ARNT, ADRB1, MT1X, GCNT2, NAP1L1, TSHR, CRIP2, TPM2,
SLC25A20, NOL3, PTMA, CARS1, SPSB1, CD47, S100G, POU2F1, CRP, CD55, GJB2, ALAS2, MAP2K3, SERPINE2, AHNAK, S1PR1, ATP10D, PDHX, MED14, PIK3AP1, GOT1, NEUROG1, SMPD1, ACACA, DCT,
CDK2AP2, MRPS18B, CSF2RA, SERPINC1, H2BC21, LGR5, PSMC3, NDUFS8, PTER, ELAVL1, LTBP4, WNT11, MT-CO2, ELOVL1, PLG, HAO2, COL6A1, APOD, MAPK10, MUC1, AKR1A1, KEAP1, GPC1, STAT5B, UBB,
PGM1, FLNB, KAT2B, RPLP0, SUCLG1, NFATC4, ARPP19, PITX2, PLPP2, SFXN2, RHOBTB3, PSMB5, RPL6, PLOD2, TXN, DDAH1, SLC6A3, HPRT1, COL6A3, HMGB1, MMP14, HSD3B1, EPHA3, GUK1, CRH,
MYLK, AQP1, TK1, RPS27L, PFKP, MMP10, PTGER3, AQP3, APOA1, NR4A2, PGD, FKBP5, GRN, FGFR3, GJB1, NUSAP1, PXMP2, MGAT2, TCF12, FBXO9, NRN1, MAT2A, TRIB1, SHC1, CEACAM1,
RGS3, SLC23A2, WFDC2, SHMT1, SPON1, RAC2, KPNB1, CELF2, PALLD, MCM4, HPCA, UCHL3, STRIP2, GGCX, HACD1, SOD3, UGT1A9, TRH, FGF21, CD38, NPM1, LTF, CRABP1, STEAP1, NDUFA5,
FETUB, NAB1, ST14, IRF8, FRMD4A, COX5A, PSMD12, ANP32A, RHOC, KMT2A, FAH, HPSE, SULT2A1, HSD17B4, DNAJB4, BRCA2, VNN1, BLVRB, ETS2, SDC2, LAMC2, NPPA, PCSK5, SPON2, CCT2,
IRF9, GOT2, CXCL9, RET, NTN4, OAZ2, BRD2, YWHAZ, SIRT2, FOLR2, GPR137B, UNC13B, LHFPL6, NEXN, SMOC2, MBNL1, HINT1, S1PR3, PNPLA8, CBLN1, CCL7, BUB1B, MYH7, MB, SLC4A4,
AS3MT, SELENOW, CSRP3, SOX2, ZEB1, SDC1, TNFAIP6, HNRNPAB, DLL1, EDN2, HHIP, PGM3, S100A1, TIPIN, NUDT4, ARHGEF3, PSME4, SRPX, CCZ1, CCNA1, SLC27A2, RACGAP1, FUS, GRM1, ASPH,
TIA1, TMED3, PADI2, BICD1, NRIP1, SLC29A1, RAD51AP1, SPTBN1, ALOX5AP, ASPM, EEF1D, B4GALT1, RHBG, REEP6, H1-10, RNPEP, RFX4, ASMTL, CTSH, PTGIS, AK2, PPL, ABCB11, THRSP, KITLG,
ISG15, TMC5, IMPACT, ZHX2, WLS, CLEC11A, TINAGL1, RAB11B, PCBP1, ADIPOQ, LAMB3, TNFRSF21, APOC1, CD59, ADK, BIRC3, PLEKHF1, JMJD6, TIMM10B, MEST, WWTR1, P4HA2, MAD2L1, SFN, MYCN,
EIF5, CAMK2D, PRSS8, LAMP2, SESN1, NPR3, PSMC4, UGT1A7, GRB2, SLC12A2, TMPRSS2, WNT6, NFYB, PWP2, CD52, BSCL2, NOP56, MTHFD1L, NUDT7, CDH3, PKNOX2, SYNJ2, PTPRG, ACTN2, TCF21,
FZD8, TMEM45A, RNF145, RUVBL2, PNKD, TOMM70, FASTKD4, MOCS1, HECA, MBNL3, PTPRA, SEMA4D, CBR3, LIF, BECN1, LMCD1, NOLC1, NINJ1, CASP6, LEPR, HBB, EPCAM, ELK1, ADARB1, KCNK1,
GULP1, FLNC, TRIB2, DPYSL3, LMO7, RHOQ, ARHGEF7, IRF6, IGF2R, MT1E, SNAI2, KYNU, ELOVL5, CDC6, GPC4, DAAM1, MUC4, FBXO32, LIMK2, ABCC6, MYCBP, SNRPA, PPP2R5C, WIPF1, SMAD3,
BAG1, MX1, RPS6KA3, FOXA2, NUCB2, GLOD4, UBIAD1, PFN2, UBE2L6, SLC13A2, FRZB, ATP5IF1, HPCAL1, PPP3R1, NFE2L1, IL17RB, INS, NME1, TIPARP, TF, RARG, CIDEA, PRSS23, SLC1A1, FGA,
PRTN3, HNRNPD, SALL1, AQP5, MACROH2A1, RNF19B, PURA, GPRC5B, RPL37, DSG2, ACP1, KNG1, FBP2, HDAC4, CAVIN3, FZD1, LAMP3, RARRES1, RPL31, RHEB, NDUFV2, CDKN2D, SLC16A10, RBBP8, XRCC1,
MMP7, ADAMTS1, BDKRB2, ACADL, HAS2, ACE, GRIN2A, SLC22A1, MME, ACAD8, VEGFC, PDIA6, GSDME, LGMN, TUBA1B, ASL, EIF4G2, OPRL1, TMT1A, CD4, GLI2, DDX17, AKR1C3, TMTC2, FAM20C,
WNT5B, EHD3, FOXD1, MLLT3, SMC3, SATB1, USP3, SLC39A14, DUSP10, SLC6A6, MVP, INHBB, ZMAT3, TEK, ZFP36, A2M, SLC18A2, IGFBP4, CYP8B1, TPM3, ATF6, SYNCRIP, H6PD, PPIB, RPA2,
KRT17, AGRN, TWIST1, NET1, ZFP36L1, KDELR3, VIP, ABL1, EP300, HSPA2, AURKB, GRIN2B, UBTF, SH3GLB1, MAPK4, KRT4, CRIM1, PLXNB2, DTX4, SEMA3B, VASN, ACTC1, GRIA3, MGST2, NEDD4L,
KIF1B, NUCLEOLIN, SERPINA7, IGSF8, TSPAN33, PDCD11, GRWD1, SUSD3, CLPTM1, PKDCC, FCER1G, GLIPR1, PDHB, ACADS, XKR5, ITGAM, ACO1, GABRB3, ECE1, HMOX2, AMPD3, OSGIN1, MYBL2, CRAT, KLK3,
PTPN21, SPRED2, REV3L, BPTF, IRX3, TIE1, BACH2, MEF2D, TLE4, IFI30, NPY1R, CCNC, ELL2, ANK3, CSNK2A2, CLCN3, IFITM3, MBNL2, SLC25A1, SESN2, ATP7A, ECHS1, RTN4, SOCS1, DAPK1,
PKLR, IDH1, MCM3, SYNPO2, MPP1, LRP11, OLA1, WFIKKN1, BMP2, FGFR2, DDB2, ALDH1L1, TOP2B, TTC3, DLAT, KCNJ2, CDK5, BCL10, MYH9, CSF1R, IKBKG, PHLDA2, MAP3K8, KLHL24, RRAD,
RCAN1, COL14A1, TOMM40, ME3, CSNK1E, TDRD7, DAD1, FRMD4B, LY6D, HEY2, ERN1, ADIPOR2, PPIA, MAT1A, DGAT1, PRKAA1, SQLE, OPRM1, YWHAQ, CHI3L1, SLC13A3, FSTL1, NIBAN1, LSP1, SRGN,
MAP3K5, CYP51A1, SYT1, RIN2, RBM25, BAIAP2L1, RPA3, CHN2, IER5L, SEC31A, PRDM2, BCAT2, NME7, ELF1, GPM6A, GPX7, MYO5B, KIDINS220, ASTN2, HLA-G, MTPN, IL15, ATP6V0B, GREM2, EGLN3,
SH3GL2, RPL39, NOL8, IFIT3, NLN, NR0B2, CTNNA1, COL12A1, HNRNPH1, RETSAT, PDPK1, ALOX5, DUT, LPIN1, RARB, PIK3CA, TRPV1, CPN1, MAP7, MAPKAPK3, PSMD8, HDAC6, STBD1, NRGN, DTNA,
WNK1, HGD, CXXC5, TENT5A, ADAMTS9, SNRK, RAI14, LAMA4, SELENOM, CEL, ENTPD5, CNN3, PAK1, ZBTB20, BGN, AQP4, GSTM4, SYT4, ZCCHC24, SLC35F2, SAR1B, NTNG1, RHOJ, HOXB6, MLF1,
PBX3, CAP1, SRR, SLC4A8, FZD10, WDR43, TMEM125, NPC2, DST, BAMBI, PVALB, RAMP1, MEF2C, CKM, LY6E, CDK6, PRKAR2A, SERPINB1, SLC25A30, KISS1, LGR4, CAPNS1, PLK1, CXCL5, TAP1,
SLC31A1, ETS1, CLDN4, PROM1, USP18, ROCK2, BCL2L2, PEX11A, RRM2B, VCP, PNRC1, TUBB2B, CYP2S1, LAMA3, RAB31, ACLY, DENND2B, GHITM, CNKSR3, RHEBL1, FNDC5, GRM3, IDH3G, AGFG1, NMNAT2,
NEB, CETN3, MBD3, DEPDC7, NUCB1, MTF2, NFKBIZ, LHCGR, NRF1, SLK, PNN, CPD, DDAH2, GALM, INA, MACF1, KRT23, PASK, CRYM, CLTB, COX7B, PTPRE, MYOF, YAP1, OPRK1,
CHKA, HSD17B10, SLC37A4, RPS6KA1, IER5, SRSF2, NSDHL, SMC2, FGF1, FOXM1, KLF2, ZFAND2A, IGFBP6, EHHADH, EPAS1, FHOD3, HLA-F, COL9A1, PEF1, HOXB4, TIMM8A, DOLK, DBT, MOGAT1, PDLIM2,
YARS1, MEX3B, FKBP11, RGS5, BACH1, TNFAIP2, P2RY2, GNMT, DBI, ACAT2, PON2, MVD, SELL, FGB, S100A14, PURB, SH3YL1, TCEAL8, GNG12, MEOX1, ABHD11, PANK3, CCNF, BCLAF1, MTUS1,
LGALS3BP, ACKR3, CAPG, PLK4, NQO2, NCOR2, IDH3A, SYN2, TANK, PPP1R3B, MYL2, PLXNA2, UBE2H, IFITM2, ESM1, ARHGAP18, SLC41A2, BST2, PLIN2, SOX4, PROC, SLC1A3, ORM2, CCKBR, DLD,
COQ8A, ACSL5, PHACTR2, SKI, OS9, HNRNPC, REST, ARPP21, GYPC, IFT25, SRSF7, PTK2, NLE1, IRX2, ATOH8, COQ6, ELL, CNTFR, PYCARD, MYL9, TNNT2, SLC4A2, SSR3, NAV2, SLC7A8,
DDX21, ACTR3, FTCD, SLC16A7, SLC67A1, DDX3X, NAT1, PSMB3, FKBP1A, PROCR, EEF1G, BARD1, SPAG5, PRKAA2, IER2, TFF3, CPS1, RELB, ANXA4, UGT1A8, NR1H3, CFTR, EEF1A2, COX6A2, PSMD4,
CDK5R1, RDH11, CA2, UBE2N, CLIP1, ETFDH, WNT10B, PPA2, KPNA1, CDH8, INPP5D, MSRB1, TLN1, STRBP, ERC2, SLC30A7, ERMP1, TNK2, SEPTIN9, ANXA11, TIMM13, GOLM1, EPHA2, CLK1, SLC19A1,
GRIA1, POLA1, SRSF1, AKAP9, MYH10, TACR1, ADORA2B, IL5, LMNA, GABRG2, HERPUD1, FTH1, TLR2, PEBP1, KRT5, PSMA4, CYP27B1, PTPRF, MAL, CSK, SERPING1, MAB21L2, DHRS7B, CBR4, SMAP1,
CYB5R2, MEGF10, CYFIP2, SIAH2, P2RX4, NANOG, ARRB1, CRELD2, PLCE1, UBE2B, NISCH, H4C16, SDCBP, PSIP1, HES6, GLS2, SLCO3A1, PPP1CB, PELI1, ELOVL2, TYROBP, CYP7A1, NFKBIB, SOX9, FLRT3,
SMARCC1, SGPL1, CLIC5, PRPF8, WAS, SGCB, CPLX1, MCC, SEC23A, EHD2, TAOK1, AMPH, RPS27A, TMEM43, CD2AP, CCL11, AKR1C1, MAP1LC3B, PTCH1, CAMK2B, NDC80, C1S, EVI2A, PPAT, ABHD2,
LRRFIP1, STX3, OLFM1, TACSTD2, NFATC3, PPP1CA, ALDH9A1, PLD6, ALDH1B1, S100P, C1QA, ADRA2A, PTHLH, HAMP, CPT1B, PLCG1, SLC17A5, CHCHD6, ANP32B, THOP1, RPL9, RHBDF1, GALR2, RHPN2, SGPP1,
MLPH, TSPAN5, NEBL, ITGB2, OXT, HNRNPA1, CASD1, SKAP2, PAPPA, OGFOD1, COTL1, CBLB, TCF7L2, FNBP1, ST8SIA3, DLC1, SLC20A1, STAT6, SLC6A8, MECP2, BCHE, TGFBI, ITGA2, SLC22A4, TPX2,
TACC3, PPP2CA, UNC5B, RIPK2, SDS, RASGRP1, GARS1, HDAC5, TM7SF2, MAPK13, ENG, MAP2K5, ETFA, FSCN1, FDX1, DTL, MTHFD1, MSX1, GZMA, HNRNPDL, RPS3, TCEA3, TOB2, DLG5, RHBDF2,
FARS2, CNDP2, SURF4, CTPS2, RASSF2, EIF4G3, RFTN1, SGK3, LMO4, NELL2, COL4A6, MEG3, KCNAB1, TSPAN4, RPS4X, IL17A, REN, H1-2, HBP1, MXD1, IFNGR1, SLC2A4, ABCB4, SLC22A6, NFIL3,
PECR, LRRN1, PPP1R13L, LRAT, RWDD2B, IGSF3, COL6A2, TGFB1I1, MRPL15, HNRNPK, MXI1, MAPK15, NIFK, CAMK2N1, STEAP4, QRSL1, SPRR1A, MEF2A, SOX11, P3H3, PIGC, ST3GAL1, ST3GAL5, DUSP8, ALDH3A2,
PPP1R12A, ALDH1A3, PML, PARK7, PNPLA2, LTB, SLC37A1, CRTC3, CCDC124, NCOA2, AGTR1, TMEM163, CLYBL, OGFRL1, ATP5PF, HSPB7, CSF3R, ATP6V0C, DNAJB5, CD3G, PBX2, RBM5, NEAT1, SLC35D1, CIDEB,
RIPK1, SYNE1, KRT14, MAP3K7, CSNK1D, SOX18, ERBB4, NDUFS1, THBS2, STK39, NFIC, HTR2C, PMP22, CSF1, ACACB, SORD, SREBF2, ACOT2, RASD1, LIFR, IRF1, PDCD4, ENO3, WIF1, CCAR1,
ZMIZ1, CTNND2, DLG4, GRIK2, MMP16, ETF1, PIPOX, PGAM1, TIMM23, PALM2AKAP2, CALM2, PDX1, RGS1, GRK5, QSOX1, CHPT1, PBX1, IL6R, EIF1, LASP1, TM4SF1, CDA, ARHGDIB, ACSL6, KYAT3,
ATP10A, PPP1R14C, ISLR, TCEA1, MECR, CREB3, CRELD1, MAP4K5, RAB3IP, MDFIC, SNRPE, IL15RA, AGA, DYM, CRYBG1, SLC8B1, CCL4, NR3C2, DPP4, YWHAE, SLCO2B1, KRT10, GPD1, DBP, MDH1,
CENPA, NID1, HNMT, CXADR, RFC5, SHMT2, PIK3R3, HRK, IVD, ATF1, CAD, LIPG, DAP, IDE, ATP5MC1, G3BP1, MEIS2, FLRT2, PPID, BMPER, PKIA, NIPBL, TMED5, ARHGAP26, ROR1,
REEP5, JAM2, MAP3K4, MYO10, ELK3, DRAM1, PPP1R3C, PYGL, UPP1, REL, CYP3A7, GLRB, CRYBA4, EPB41L4B, STXBP4, TFF1, PDE11A, LAMB1, COX5B, AZIN1, RABGEF1, TAGLN3, RND2, KRT7, RRAS2,
CAB39L, MCOLN1, PRSS35, FMN2, CCT5, NIBAN2, GFRA3, SPOCK3, FAM168A, SMARCA4, CS, PPP2R2C, ADRA1B, ITGAV, CDO1, MSMB, PSMD11, PCM1, ABTB2, GRK6, KCNK5, MATN2, EXOSC8, NPAS2, COL5A3,
KCNB1, PDLIM3, ENAH, COX7A1, ARHGAP5, LACTB2, FAM162A, RPS5, BCL11A, DDC, NBN, KCNN2, ENDOG, HYOU1, AMACR, MRC1, PRODH, MSN, NME2, MTSS1, PGRMC1, METAP2, STAT2, FEN1, DNAJC3,
TNFRSF10A, PTPN18, BPNT1, WDR18, TMED4, UBL3, CTNNA2, CD8A, CAST, DKK2, LOXL1, TRAF6, MLF2, CEP55, GNRHR, TBC1D8B, FERMT1, VRK2, MYOM1, CRMP1, PLIN3, AIP, NARF, PTPRD, SLC25A16,
CLDN6, S1PR5, MSRB2, PRR16, STYX, UBE2E2, GPSM1, F8, ATG3, RSRC2, CAMK2G, MPZL1, COMTD1, IRX5, DCBLD2, UGT1A3, TGOLN2, TIMM17A, PTPRN, IFRD2, DPP3, CAVIN1, NT5E, IRF7, PAMR1,
PMEL, MFF, CASKIN1, PHYH, FLNA, PLS3, TPO, PSME1, TPT1, FBRS, CYP4A11, GLS, RBL2, TAP2, PITPNC1, DLX5, ENTPD1, F11, MAP3K12, CDC14B, ARL4C, MT-ATP6, ACVR1C, HIBCH, GAS2,
UGT2A1, TFF2, MAOB, AAAS, BEX4, DNPEP, ZP3, IMPDH1, TULP3, PNMT, MMP17, PLS1, NDUFB5, MTHFD2L, PKN2, TNFAIP1, OSBPL8, LMO2, BLMH, LRRC8C, NAV1, GMPR, MAGI2, RAB3C, PSMB2,
ANXA6, AHSG, MAFK, SMC4, ATP8B1, TPD52, GABBR2, FOXA1, CAMK4, ALDH6A1, ADCY6, NUCKS1, PARD3, DNAJC12, ARL4D, XPO1, PRDM1, ABCA5, IFI6, SARS1, MLLT11, MCF2L, SMPDL3A, TPP2, FBN1,
HTR1B, GATM, HEXB, F5, JUP, DNAJB6, ADCYAP1, PHEX, SORT1, TSC22D3, TP63, SST, F10, FCGR2B, TRNP1, PALM, RASL12, RPS6KA4, SEMA5B, USP45, DDX24, PTBP2, SPRR1B, RYR3, CYP2A6,
NFS1, MAP4K1, DYRK3, FGF4, NDUFB4, RPL36, SLCO4C1, RO60, DET1, SART1, RAB13, SPINK5, SPOCK1, ZDHHC14, SLC25A12, CLDN23, AKR7A2, SLC7A2, MELK, GAD2, ATP1A2, SOX17, YBX3, CSTA, RUNX1T1,
GABRD, TRIM24, CSNK2B, ZAP70, HMGN3, SERP1, PLEC, AACS, PAK3, BBX, C6, DECR2, CTSS, VWF, PRKDC, CHUK, PTGR1, GRB10, TST, FDXR, EREG, GAST, VSNL1, RANGAP1, COX6C,
RABGGTB, PSMA7, TMEM158, ASCL1, KIF1A, TPR, FNDC3B, PIGR, CLTC, MAG, MYO6, NUP58, NGEF, RPL10A, MCCC1, HOXA2, MXRA7, EBPL, ATRNL1, AP3M2, GLRX2, RORB, GDPD1, FXYD6, MFAP3L,
NAPA, VARS1, SAMM50, UBE2V2, QKI, ELMO1, TRIM14, GRHL1, SAC3D1, ABTB3, SH3PXD2A, RANBP2, C1QTNF5, TBC1D1, SP110, SELENOK, FBP1, WEE1, SFRP1, TBXAS1, TNS1, CFAP97, BCL6, TFAM, PFKFB3
